Organism: Homo sapiens
Source: Enrichr library Rare Diseases GeneRIF ARCHS4 Predictions
Set type: genes associated with a disease
Resource: https://www.ncbi.nlm.nih.gov/gene/about-generif

Genes (200):
ACSL1, ADAM8, ADGRE2, ADGRE5, ADORA2A, AMPD3, ANXA11, AOAH, AP5B1, APOBR, APOL3, AQP9, ARAP1, ARHGAP27, ARHGAP30, ARHGAP45, ARPC1B, ARRB2, BCL3, C3AR1, C5AR1, CAPZB, CASP4, CCR1, CCR5,
CD274, CD4, CD40, CD53, CD68, CEBPB, CMPK2, CORO1A, CSF2RB, CSK, CTDSP1, CTSS, CTSZ, CYBA, CYTH1, CYTH4, DHX58, DTX3L, EFHD2, EHBP1L1, EHD1, ELF4, ELL, EMILIN2, EPSTI1,
FCGRT, FERMT3, FGR, FMNL1, FURIN, GBP2, GMIP, GNAI2, GPR84, GPSM3, GRK2, GRN, HCK, HCLS1, HELZ2, HLA-A, HLA-B, HLA-DRB1, HLA-E, ICAM1, IFI30, IFI35, IFIH1, IFIT2, IFIT3,
IFNGR2, IL10RA, IL4R, IRF1, IRF5, IRF7, IRF9, ISG20, ISY1-RAB43, ITGAX, LAP3, LAPTM5, LCP1, LCP2, LGALS9, LILRA6, LILRB1, LILRB2, LILRB3, LILRB4, LITAF, LRP10, LRRC25, LSP1, LYN,
MAN2B1, MAP2K3, MAPKAPK2, MGAT1, MOB3C, MPEG1, MVP, MX1, MX2, MYD88, MYO1F, MYO1G, MYO9B, NADK, NCF1, NCF1B, NCF1C, NCF2, NCF4, NCKAP1L, NFAM1, NFKB1, NFKB2, NFKBIE, NINJ1,
NLRC5, NOD2, OAS1, OAS2, OAS3, OASL, OGFR, OSCAR, PARP10, PARP12, PARP14, PIK3AP1, PIK3R5, PILRA, PIM3, PLAUR, PLCB2, PLEKHO1, PLEKHO2, PML, PPM1M, PPP1R18, PRKCD, PTAFR, PTPN1,
PTPN6, RAB35, RASSF5, RELB, RHOG, RIN3, RNF19B, RPS6KA1, SBNO2, SECTM1, SH3BP1, SHKBP1, SIGLEC1, SIGLEC9, SLC15A3, SLC43A2, SMAP2, SPI1, SQOR, STAT5A, STAT6, STK40, STX11, STXBP2, TAP1,
TBXAS1, TCIRG1, TGFB1, THEMIS2, TICAM1, TLR2, TLR8, TMBIM1, TMEM127, TNFAIP2, TNFRSF14, TNFRSF1A, TNFRSF1B, TNIP1, TOM1, TRAF1, TRIM25, TYK2, TYMP, UNC93B1, VASP, VSIR, WAS, WIPF1, ZC3H12A

Gene set: SARS
